negative regulation of mitotic cell cycle phase transition
Arabidopsis thaliana, Gene Ontology annotations

Any process that stops, prevents or reduces the frequency, rate or extent of mitotic cell cycle phase transition.

Identifier: GO:1901991
Synonyms: down regulation of mitotic cell cycle phase transition; down-regulation of mitotic cell cycle phase transition; downregulation of mitotic cell cycle phase transition
Parent terms: is a negative regulation of mitotic cell cycle; is a negative regulation of cell cycle phase transition; is a regulation of mitotic cell cycle phase transition
Regulates: negatively regulates mitotic cell cycle phase transition
Child terms with annotated genes: negative regulation of G2/M transition of mitotic cell cycle (9); mitotic cell size control checkpoint signaling (2); negative regulation of mitotic metaphase/anaphase transition (10); negative regulation of G1/S transition of mitotic cell cycle (1)
Aspect: biological process
Evidence codes: IEA electronic annotation

Genes annotated directly (1):
- PPK1 (putative protein kinase 1): involved in, IEA

Further genes annotated to more specific terms (21):
- ATZW10 (centromere/kinetochore protein, putative (ZW10))
- BUBR1 (BUB1-related (BUB1: budding uninhibited by benzymidazol 1))
- MRE11 (DNA repair and meiosis protein (Mre11))
- BRCA1 (breast cancer susceptibility1)
- AT5G63690 (Nucleic acid-binding, OB-fold-like protein)
- ATRAD17 (RADIATION SENSITIVE 17)
- MAD1 (mitotic checkpoint family protein)
- AT5G52950 (LIM domain protein)
- ASF1B (anti- silencing function 1b)
- AT1G69400 (Transducin/WD40 repeat-like superfamily protein)
- MAD2 (DNA-binding HORMA family protein)
- BARD1 (breast cancer associated RING 1)
- AT2G20635 (protein kinase and Mad3-BUB1-I domain-containing protein)
- RBR1 (retinoblastoma-related 1)
- BUB3.1 (Transducin/WD40 repeat-like superfamily protein)
- SGA2 (ASF1 like histone chaperone)
- BUB3.2 (Transducin/WD40 repeat-like superfamily protein)
- NBS1 (nijmegen breakage syndrome 1)
- AT3G02860 (zinc ion binding protein)
- AT1G77620 (P-loop containing nucleoside triphosphate hydrolases superfamily protein)
- AT5G05510 (Mad3/BUB1 homology region 1)
